GO term: DNA repair
Species: Canis lupus familiaris
Database: Gene Ontology annotations
Description: The process of restoring DNA after damage. Genomes are subject to damage by chemical and physical agents in the environment (e.g. UV and ionizing radiations, chemical mutagens, fungal and bacterial toxins, etc.) and by free radicals or alkylating agents endogenously generated in metabolism. DNA is also damaged because of errors during its replication. A variety of different DNA repair pathways have been reported that include direct reversal, base excision repair, nucleotide excision repair, photoreactivation, bypass, double-strand break repair pathway, and mismatch repair pathway.
Identifier: GO:0006281
Parent terms: is a DNA metabolic process; is a DNA damage response
Child terms with annotated genes: single strand break repair (10); recombinational repair (105); DNA synthesis involved in DNA repair (12); base-excision repair (35); nucleotide-excision repair (42); mismatch repair (19); double-strand break repair (178); DNA alkylation repair (5); interstrand cross-link repair (32); mitochondrial DNA repair (4); DNA replication proofreading (2); UV-damage excision repair (10); protein-DNA covalent cross-linking repair (7)
Aspect: biological process
Evidence codes: IBA biological aspect of ancestor; IEA electronic annotation

Genes annotated directly: involved in, IEA (121):
A0A8I3MZF9 A0A8I3NBB6 A0A8I3NG29 A0A8I3P6F9 A0A8I3PR69 ALKBH1 ALKBH2 ALKBH3 APEX1 APEX2 APLF ATM ATR BACH1 BLM BRCA1 BRIP1 CENPS CENPX CHD1L CHRNA4 DCLRE1A DMAP1 DMC1 DNTT
EEPD1 EME1 ERCC1 ERCC4 ERCC6 EXO1 FAN1 FANCD2 FANCI FANCM FUNDC2 HINFP HMCES HUS1 INTS3 KMT5C LIG1 LIG3 LIG4 LOC119877459 LOC478089 LOC610150 MACROH2A1 MBD4 MGME1
MMS19 MSH2 MSH3 MSH6 MUS81 MUTYH NABP1 NABP2 NBN NEIL2 NEIL3 NOP53 NSMCE1 NTHL1 OGG1 PARP1 PARP2 PDS5A PDS5B PIF1 PNKP POLB POLE POLH POLI
POLK POLL POLM POLN PRKDC RAD18 RAD50 RAD51 RAD51B RAD51C RAD51D RAD52 RECQL RECQL4 RECQL5 REV1 REV3L REXO4 RFC1 RPA1 RPA2 RPA3 RPS3 RRM1 RRM2
RRM2B RTEL1 SLX1A SLX4 SPRTN SUPT16H TDP1 TREX1 TRIM28 TRRAP UBE2T UIMC1 UNG UPF1 UVRAG WRN WRNIP1 XPA XRCC2 XRCC3 ZNF668

Genes annotated directly: involved in, IBA (10):
- FEN1 (flap structure-specific endonuclease 1)
- DDB1 (damage specific DNA binding protein 1)
- UBE2U (ubiquitin conjugating enzyme E2 U)
- LOC102156002 (BRCA1-associated RING domain protein 1-like)
- RNF4 (ring finger protein 4)
- BARD1 (BRCA1 associated RING domain 1)
- ERCC6L (ERCC excision repair 6 like, spindle assembly checkpoint helicase)
- A0A8I3P4F1
- MAD2L2 (mitotic arrest deficient 2 like 2)
- LOC100856010 (ubiquitin-conjugating enzyme E2 B-like)

Genes annotated directly: involved in, IBA; IEA (21):
RFC2, TOP3B, RFC5, ZRANB3, RFC4, RFC3, ATRIP, WDHD1, PWWP3A, TIMELESS, RMI2, MNAT1, RAD1, SMARCAL1, UBE2B, DOT1L, TTF2, HLTF, TOP3A, EP400, FANCL

Genes annotated directly: involved in, IEA; IBA (7):
NSMCE4A, DDB2, RAD17, INIP, INO80, RAD9A, MGMT

Further genes annotated to more specific terms (179):
HUWE1, SAMHD1, TRIP13, CYREN, CDCA5, ZSWIM7, HELQ, TOPBP1, GTF2H3, PPP4C, XRCC6, MBTD1, ASTE1, MCM3, POLG, RNF169, DCLRE1C, PLK1, POLR2I, SETD2, SWI5, BIVM, ZMYND8, RBBP8, CNOT12,
TDG, FANCA, HROB, ACTR5, MCM5, FANCC, NEIL1, RAD23B, MMS22L, MCM2, KAT5, POLQ, NHEJ1, TP53BP1, EXD2, TEX264, SETX, RAD54L, MPND, TNP1, A0A8I3PSC0, TDP2, PARP3, MPG, XRCC5,
PAXX, MSH4, CHD4, ELOF1, NSMCE2, BRD9, DNA2, RAD21L1, BABAM1, A0A8I3Q3D9, GTF2H5, RAD51AP1, PALB2, ZFYVE26, PMS1, FTO, ABRAXAS1, ERCC5, XNDC1, LOC119880046, FBH1, RNF168, CDKN2D, C14orf39, SPIDR,
YY1, MCM9, ANKLE1, XRCC1, BABAM2, APTX, NUCKS1, MEIOB, DCLRE1B, SPO11, SMCHD1, ZBTB7A, PSMD14, CSNK2A1, FANCE, FAAP100, NIPBL, GTF2H1, FAAP24, REC8, ERCC8, PCNA, MRE11, MEIOC, ERCC3,
ZGRF1, XAB2, POLD4, CDC7, TONSL, DTX3L, POLA1, FAAP20, HELLS, H2AC25, ACTR8, KDM2A, RHNO1, SIRT6, CDC45, HMGB1, USP47, GEN1, PMS2, FAM111B, SMC6, FIRRM, SPATA22, GINS2, A0A8I3NMZ8,
XRCC4, RFWD3, MCMDC2, FAM111A, FIGNL1, CETN2, RAD54B, WDR48, CHEK2, AP5S1, MLH1, GGN, DDX1, UVSSA, LOC119868036, BRME1, RAD23A, AUNIP, EXO5, RAD21, SWSAP1, HTATSF1, MCM8, FANCG, POLD3,
TP53, SYCP1, EYA3, ZCWPW1, ERCC2, GTF2H4, ASCC3, SMARCAD1, MCM4, NEURL4, SEM1, OTUD4, SMC5, SMUG1, RNF138, RNASEH2A, MTA1, MCM7, FANCB, LMNA, MSH5, FANCF, AP5Z1, GINS4, XPC,
MLH3, SFR1, MCM6, VCP
